Negative regulation of MAPK pathway
Homo sapiens, Harmonizome dataset Reactome Pathways 2024

Link: https://reactome.org/PathwayBrowser/#/R-HSA-5675221
Set type: pathway
Association: protein-pathway associations from curated pathways
Measurement: association by literature curation

Genes (43):
MAPK3, MAPK1, PPP2CB, RPS27A, PAQR3, BRAF, UBC, PPP2R5E, MARK3, YWHAB, PPP2R5A, KRAS, PPP2CA, DUSP16, PPP2R5B, PPP2R5D, DUSP9, DUSP8, HRAS, PTPN7, DUSP10, ARAF, BRAP, DUSP7, PPP2R1B,
MAP2K2, DUSP6, PPP5C, NRAS, PTPN3, KSR1, UBB, RAF1, PPP2R5C, PEBP1, MAP2K1, DUSP2, DUSP5, UBA52, MAPK12, PPP2R1A, DUSP4, DUSP1
